Organism: Caenorhabditis elegans
Source: Alliance of Genome Resources disease annotations
Evidence codes: IEA electronic annotation

Associated genes (1):
- ndub-8 (NADH dehydrogenase): implicated via orthology, IEA based on NDUFB8 (Hsa)

Disease: nuclear type mitochondrial complex I deficiency 32
A nuclear type mitochondrial complex I deficiency that has material basis in homozygous or compound heterozygous mutation in the NDUFB8 gene on chromosome 10q24.31.
Identifier: DOID:0112080
Synonyms: MC1DN32; NDUFB8-RELATED CONDITION
Parent terms: is a autosomal recessive disease; is a nuclear type mitochondrial complex I deficiency
